# NR3C1 human tf ARCHS4 coexpression

Organism: Homo sapiens
Source: Enrichr library ARCHS4 TFs Coexp
Set type: genes whose expression correlates most with the named gene across public RNA-seq samples
Resource: http://amp.pharm.mssm.edu/archs4

Genes (299):
SAMD9L, DUSP2, KLF13, CTSS, MYO1G, LAPTM5, RICTOR, ITSN2, PTK2B, CFLAR, RUNX3, MEF2D, DOCK11, IL21R, HIVEP2, GNA13, MAP3K1, TNFRSF14, SSH2, TRIM38, SLC12A6, FLI1, EFCAB14, SP140, CYBB,
ZNF318, OGFRL1, IGF2R, LYN, MCOLN2, P2RY10, ARHGAP30, ARHGEF2, SETX, RASSF5, PRKCB, NOD2, MAP3K2, CD48, TNKS2, NEK6, PAG1, JADE2, ZBTB1, EDEM1, WIPF1, LPXN, IQGAP1, LRRK2, PSME1,
MS4A1, DENND4A, ETS1, SPG11, ZNFX1, OTULIN, PLXNC1, TRAF3, DOCK8, TLR4, TRIM25, IRF4, AFF1, SAMD9, GCSAM, NUFIP2, WDFY4, IKZF2, SLC15A4, WDR26, ACTR3, ELK4, ZBTB38, STAT1, PICALM,
CENPUP2, GPR55, AHR, PCGF5, UTRN, DTX3L, LY75, NAP1L4P1, SLFN5, TLN1, GVINP1, PIKFYVE, ARAP2, CH507-9B2.1, TGFBR2, ATP8A1, EFR3A, NIBAN1, TRANK1, HTT, DOCK10, CIITA, NFKB1, TAGAP, MYCBP2,
PIK3CA, SH2B3, LNPEP, SP3, SMG1P1, RNF19A, AHRR, UHMK1, GBP2, KDM2A, NOTCH2, BACH1, PLEK, SMCR8, PI4K2B, TLR1, MCL1, KHNYN, ANO6, CAST, DSE, ITGA4, TIFA, TBC1D2B, VPS13D,
ERBIN, CAB39, APOL6, RHOQ, OAS3, CYTH1, DOCK2, DPYD, APBB1IP, BCL2, ATP11B, DMXL1, KCNK2, FCER2, DNAJC13, IFI16, TNFAIP3, TGOLN2, DIP2B, TNFRSF8, AFTPH, SAMSN1, RFTN1, EHBP1L1, USP24,
CYTIP, CD22, ATXN1, MBNL1, ZFP91, OGT, USP12, TLR6, TRIO, LCP1, MYO1E, SEMA7A, FAM120A, MAP3K5, ELF1, TNIP1, IKZF1, ACAP2, TIPARP, AHNAK, CD80, RNF169, OSGIN2, RAPGEF1, FAS,
BTAF1, TFEB, DDX60, BTLA, ZZEF1, WNK1, ANKRD13A, PARP14, OTUD4, ATM, ANXA11, RAP1A, MBD2, FAM107B, STAT6, PPTC7, ENTPD1, CDV3, SH3KBP1, NEK7, UBR5, PALM2AKAP2, FKBP15, ARHGAP17, TACC1,
TNFAIP8, TRAPPC10, PPP1R18, ATP13A3, SMARCA2, SPOPL, BTG1, MYH9, ESYT2, ARHGAP31, SYNE3, ERAP1, SP100, PURB, VPS13C, PTPRC, GPCPD1, LRCH1, TMEM131L, NCF2, OAS2, SUSD6, GPR15, SMG1, SMCHD1,
CD96, ZNF267, PIK3AP1, PLEKHA2, SOS2, BHLHE40, TLR2, NFKBIE, KLF9, MYO9B, SORL1, GLIPR1, PCNX1, EIF2AK3, HIC1, RCSD1, KDM7A, CD53, SMG1P3, P2RY8, ZFYVE26, AGPS, ATXN1L, MALT1, MKNK2,
NCKAP1L, MARF1, WASHC4, BIRC6, IRAK3, CYLD, MED13L, MSC, AKAP13, CD83, BIVM-ERCC5, CHST11, TEP1, USP15, ARHGAP10, ANXA6, FOSL2, HLA-DPA1, GPR132, TRAF1, CRYBG1, ADPRH, KIF13A, LY75-CD302, HERC1,
ANKRD33B, DDX3X, TRIP12, STK4, ITPR2, HCLS1, LRRFIP1, LYST, TAP2, ARFGEF2, NFKB2, ZC3H12C, AGFG1, PIK3CD, TAP1, TXNIP, N4BP1, PTPRJ, RIC1, BIRC3, JAK1, MSN, BLTP1, ADAR
